Relations of Homo sapiens GOLGA6C in curated interaction databases, through Pathway Commons

GOLGA6C interacts with GSK3A (IntAct/BioGRID) [PMID 30824926].